# GHR

Organism: Homo sapiens
Source: miEAA, NPInter mature

microRNAs (23):
hsa-miR-543 hsa-miR-202-3p hsa-miR-151a-3p hsa-miR-1202 hsa-miR-628-3p hsa-miR-4329 hsa-miR-135b-3p hsa-miR-509-3p hsa-miR-548g-3p hsa-miR-588 hsa-miR-4251 hsa-miR-4458 hsa-miR-3136-5p hsa-miR-331-3p hsa-miR-934 hsa-miR-4500 hsa-miR-4303 hsa-miR-509-3-5p hsa-miR-455-3p hsa-miR-98-5p hsa-miR-624-3p hsa-miR-135a-5p hsa-miR-548k
